Organism: Mus musculus
Source: Alliance of Genome Resources curated wild-type expression
Aspect: anatomical structure

Genes expressed here (1):
- Pitx2 (paired-like homeodomain transcription factor 2): (TS28, knock-in reporter) PMID:17166778

Structure: sternohyoid muscle
Identifier: EMAPA:19271
Parent terms: is a infrahyoid muscle
